Disease: alcohol-induced mental disorder
Species: Danio rerio
Database: Alliance of Genome Resources disease annotations
Description: Disorders stemming from the misuse and abuse of alcohol.
Identifier: DOID:251
Synonyms: alcohol-induced disorder; alcohol-induced disorders
Parent terms: is a substance-induced psychosis; is a Alcohol-Induced Disorders, Nervous System
Child terms with annotated genes: fetal alcohol spectrum disorder (56); alcoholic psychosis (2)
Evidence codes: IEA electronic annotation

Associated genes (4):
- ankk1 (ankyrin repeat and kinase domain containing 1): implicated via orthology, IEA based on ANKK1 (Hsa)
- drd2a (dopamine receptor D2a): implicated via orthology, IEA based on DRD2 (Hsa)
- drd2b (dopamine receptor D2b): implicated via orthology, IEA based on DRD2 (Hsa)
- foxo4 (forkhead box O4): marker via orthology, IEA based on Foxo4 (Rno)

Further genes annotated to more specific terms (56):
- mecp2 (methyl CpG binding protein 2)
- pnocb (prepronociceptin b)
- ube3a (ubiquitin protein ligase E3A)
- pdyn (prodynorphin)
- nr3c2 (nuclear receptor subfamily 3, group C, member 2)
- tmcc3 (transmembrane and coiled-coil domain family 3)
- mtr (5-methyltetrahydrofolate-homocysteine methyltransferase)
- dnmt3bb.1 (DNA methyltransferase 3 beta, tandem duplicate b.1)
- dio3b (iodothyronine deiodinase 3b)
- rhoca (ras homolog family member Ca)
- ptenb (phosphatase and tensin homolog B)
- tmcc2 (transmembrane and coiled-coil domain family 2)
- dnmt1 (DNA methyltransferase 1)
- slc13a2 (solute carrier family 13 member 2)
- oprl1 (opiate receptor-like 1)
- ank3b (ankyrin 3b)
- setd7 (SET domain containing 7, histone lysine methyltransferase)
- oprk1 (opioid receptor, kappa 1)
- htr2ab (5-hydroxytryptamine receptor 2Ab)
- per2 (period circadian clock 2)
- igf1ra (insulin like growth factor 1a receptor)
- mat2aa (methionine adenosyltransferase 2Aa)
- mat2ab (methionine adenosyltransferase 2Ab)
- pomca (proopiomelanocortin a)
- rhoaa (ras homolog gene family, member Aa)
- psmb1 (proteasome 20S subunit beta 1)
- ehmt2 (euchromatic histone lysine methyltransferase 2)
- arhgef10 (Rho guanine nucleotide exchange factor 10)
- psmc6 (proteasome 26S subunit, ATPase 6)
- slc25a12 (solute carrier family 25 member 12)
- avp (arginine vasopressin)
- grin2bb (glutamate ionotropic receptor NMDA type subunit 2B b)
- grin2ba (glutamate ionotropic receptor NMDA type subunit 2B a)
- slc6a4a (solute carrier family 6 member 4a)
- tmcc1a (transmembrane and coiled-coil domain family 1a)
- htr2aa (5-hydroxytryptamine receptor 2Aa)
- pnoca (prepronociceptin a)
- ank3a (ankyrin 3a)
- rhoac (ras homolog gene family, member Ac)
- rps6ka1 (ribosomal protein S6 kinase a, polypeptide 1)
- tmcc1b (transmembrane and coiled-coil domain family 1b)
- rhocb (ras homolog family member Cb)
- hsd11b2 (hydroxysteroid 11-beta dehydrogenase 2)
- gabrb3 (gamma-aminobutyric acid type A receptor subunit beta3)
- dio3a (iodothyronine deiodinase 3a)
- rhoab (ras homolog gene family, member Ab)
- igf1 (insulin like growth factor 1)
- pomcb (proopiomelanocortin b)
- c3a.1 (complement C3a, tandem duplicate 1)
- ptena (phosphatase and tensin homolog A)
- c3a.4 (complement C3a, tandem duplicate 4)
- prl2 (prolactin 2)
- c3a.2 (complement C3a, tandem duplicate 2)
- oxt (oxytocin)
- rasgrf1 (Ras protein specific guanine nucleotide releasing factor 1)
- igf1rb (insulin like growth factor 1b receptor)
